Broad bean wilt virus 1 ATCC PV132: curated Gene Ontology annotations
Source: UniProt-GOA
Evidence codes: ISS sequence or structural similarity

host cell endoplasmic reticulum (cellular component, GO:0044165)
- RNA1 (RNA1 polyprotein): located in, ISS
- Q76L39 (RNA2 polyprotein): located in, ISS

host cell membrane (cellular component, GO:0033644)
- RNA1: located in, ISS
